Disease: NESCAV syndrome
Species: Homo sapiens
Database: Orphanet rare diseases and associated genes
Description: A rare syndromic neurodegenerative syndrome characterized by infancy/childhood-onset global developmental delay, poor or absent speech, moderate to severe intellectual disability, hypotonia, progressive spasticity (mainly affecting the lower limbs and leading to walking difficulties or loss of independent ambulation), and peripheral axonal neuropathy. The clinical presentation varies among affected individuals and other major clinical features include progressive cerebellar atrophy (in some patients cerebral atrophy may also be present), postnatal microcephaly, cortical visual impairment (associated with optic atrophy), seizures, hyperreflexia, dysautonomia, ataxia, dystonia, behavioral abnormalities and feeding difficulties. Joint contractures, scoliosis and kyphosis may also be present.
Identifier: ORPHA:662367
Parent terms: is a Monogenic disease with epilepsy; is a Rare syndromic intellectual disability without multiple congenital anomalies/dysmorphic syndrome

Associated genes (1):
- KIF1A (kinesin family member 1A): disease-causing germline mutation(s), PMID:34121983
